Organism: Xenopus laevis
Source: Alliance of Genome Resources disease annotations
Evidence codes: IEA electronic annotation

Associated genes (2):
- syp.S (synaptophysin S homeolog): implicated via orthology, IEA based on SYP (Hsa)
- syp.L (synaptophysin L homeolog): implicated via orthology, IEA based on SYP (Hsa)

Disease: non-syndromic X-linked intellectual disability 96
A non-syndromic X-linked intellectual disability characterized by mild to moderate intellectual disability that has material basis in hemizygous mutation in SYP on chromosome Xp11.23.
Identifier: DOID:0112035
Synonyms: INTELLECTUAL DISABILITY, X-LINKED 96; MRX96; XLID96; X-linked intellectual developmental disorder 96; X-linked mental retardation 96
Parent terms: is a non-syndromic X-linked intellectual disability; is a X-linked recessive disease
